# negative regulation of metanephric nephron tubule epithelial cell differentiation (GO:0072308)

Organism: Homo sapiens
Source: miEAA, GO Annotations indirect mature

microRNAs (19):
hsa-miR-140-5p hsa-miR-145-5p hsa-miR-7158-3p hsa-miR-155-5p hsa-miR-605-5p hsa-miR-34a-5p hsa-miR-203b-3p hsa-miR-500a-5p hsa-miR-5009-3p hsa-miR-1183 hsa-miR-203a-3p hsa-miR-146a-5p hsa-miR-615-3p hsa-miR-501-5p hsa-miR-223-3p hsa-miR-450a-5p hsa-miR-653-5p hsa-miR-150-5p hsa-miR-4693-5p
